# SIX4 (SIX homeobox 4)

Organism: Homo sapiens
Source: ChEA3 tissue library, skin
Content: genes co-expressed with the factor in samples of this tissue

Co-expressed genes (300):
RP11-640N20.6, GS1-259H13.7, CTB-2L9.1, RP11-456A14.1, NUDT19P5, RP11-478C6.2, HDAC1P1, CIMIP6, RP11-462B18.3, CH17-164J11.1, MTND2P2, RPSAP21, RP11-14I17.1, RAB11AP1, RP11-390K5.1, RP11-312B8.2, HIGD1AP12, TTC4P1, CTC-398G3.2, ZNF281, RP3-391O22.1, RP11-382A20.3, DASS-23B5.1, CCNG1, SSR3,
GNPNAT1, USP28, DCAF13, AK3P2, COPS8, ZNF486, RP11-712C19.1, ZNF724, ADH5, DFFA, PCCB, ARID3B, RPS6P8, RP11-347H15.2, LDHB, CTC-493P15.2, ZNF630, BCAT1, VDAC1P7, KNDC1, SIX1, GJC1, RP11-295P9.2, RP11-814E24.3, BAG2,
ZNF72BP, NLN, COPB1, NUDCD1, RP5-1173I20.1, CYP11A1, RP3-514P16.1, IARS1, CFAP65, GPRASP3, FAM169A, NANOG, CCDC60, MAP9, ASCC3, AZIN1, ANKRD29, RPL7AP56, IFTAP, NPM1, ADSL, MAPRE1P3, VCL, CHEK2, DLGAP5,
PRIM2, FSHR, CHEK1, CDK14, ATCAY, RP11-611O2.3, RP11-497H16.8, RP11-432F4.2, PGM3, PTPN2P1, SNRPN, SHANK2, IFT57, RPL7P32, CYP2B7P, SLC34A2, CDC42P2, HSP90AB3P, RTL4, RPS3AP47, TET1, RHPN2, SARNP, TDRKH, CTC-441N14.4,
RP11-166O4.4, CAV1, GALNT7, MSANTD3-TMEFF1, RIMKLA, IGF2BP3, VASH2, HNRNPA1P20, SHROOM3, EPRS1, EARS2, SLC44A4, ZNF878, PRDM14, COX18, COPS4, COQ10A, TOM1L1, CFAP206, BZW1, WDHD1, CTD-2561J22.2, RP11-145E5.5, ADAM9, DOC2A,
IFT38, EIF2AK4, PIPOX, SSB, HSPD1, CCT8, RP11-290L1.4, ZIK1, SATB1, HLTF, DNAH5, MUC4, PLEKHS1, SET, PLS1, KATNBL1P6, BPIFB1, LIN28A, NFE2L3P1, MDM2, DRC7, GFPT1, G3BP1, SYT1, UBE2V2,
RRAS2, STARD4, HNRNPC, BNIP3P9, ORC2, HSP90AB1, RP11-159F24.2, MSH6, MTHFD2, ITGB1, FAS, PCYT1B, VWA3B, SALL4, RSPH10B, IQUB, ZNF253, TRIM71, SFTPB, CDHR4, RP5-1155K23.4, PIH1D2, KRTAP4-1, AEN, HOATZ,
PSMA2P3, SNTN, DONSON, DNAAF1, INTS13, DESI2, ZNF90, G2E3, SLC39A10, ANKRD18CP, ZDHHC2, LMAN1, KDM1A, ODAD1, GPX8, CECR2, MAGIX, NR6A1, CXCL17, HMGB3P7, TUNAR, WDR38, SLC25A33, CFAP58, SCGB3A1,
PRDX3, IPO5, CLEC20A, METAP1, ZNF146, LIN28B, ENO4, RP11-762I7.5, UGP2, H1-6, MED21, SKIL, RSPH1, AASS, USP44, IDH1, ARF4, PLEKHG7, ZNF850, LARS1, NIPSNAP1, CFAP221, C1orf87, SCGB1A1, BEX3,
PAICS, NUS1P2, CFAP77, AC069513.1, ERICH3, ACSL4, CRIPTO, RP11-665C16.1, DSEL, RP11-481N16.1, BEND4, CFAP47, DCDC1, MRPL47, VWA3A, SERPINI2, HLA-J, LARP7, CAPSL, RP1, DRC1, CHST9, PPP4R4, SPEF2, WDR49,
DYDC2, MRPL13, NAA15, PDIA6, MSH2, SCN5A, PGAM1, TCP11X2, DNAH9, ERCC6L, FAM81B, CEBPZ, WNK3, AQP4, HYDIN, BNIP3P22, IKBIP, TUBBP10, MROH9, WDR12, WFDC6, USP10, OR8R1P, ERI1, RP11-444E17.6,
MTBP, SPAG6, IFT74, CDHR3, CFAP91, DTHD1, NUCB2, PRKAA2, CIMIP1, B3GALT1, L1TD1, EEF1A1P14, STOML3, MTRNR2L4, ITSN1, BCCIP, CTSLP4, CENPI, ANKRD66, NOL4L, TXNDC9, PAFAH1B2, RAB3B, CFAP43, TNNI3
